Gene list: pgbd3
Organism: Homo sapiens
Source: Harmonizome dataset GeneRIF Biological Term Annotations
Set type: biological term
Association: gene-biological term associations from literature-supported statements describing functions of genes
Measurement: association by literature curation
piggyBac transposable element derived 3. This gene is a member of a small family of genes derived from piggyBac transposable elements. The encoded protein contains a zinc-ribbon domain characteristic of transposon-derived proteins and may function as a regulator of transcription. Naturally-occurring readthrough transcription occurs between this gene and the adjacent ERCC6 gene (GeneID 2074), and results in a fusion protein that shares sequence with the product of each individual gene. The readthrough locus is represented by GeneID:101243544. There are several pseudogenes for this gene on chromosomes 4, 5 and 12. [provided by RefSeq, Mar 2013] (NCBI Entrez Gene Database, 267004)

Genes (2):
ERCC6, PGBD3
